Organism: Drosophila melanogaster
Source: Alliance of Genome Resources disease annotations
Evidence codes: IEA electronic annotation

Associated genes (34):
- Tollo (tollo): implicated via orthology, IEA based on Tlr4 (Rno)
- Tsp29Fb (Tetraspanin 29Fb): marker via orthology, IEA based on CD63 (Hsa)
- Sodh1 (Sorbitol dehydrogenase 1): implicated via orthology, IEA based on Sord (Rno)
- TrpA1 (Transient receptor potential cation channel A1): implicated via orthology, IEA based on Trpa1 (Rno)
- N (Notch): marker via orthology, IEA based on NOTCH1 (Hsa)
- Aldh (Aldehyde dehydrogenase): implicated via orthology, IEA based on ALDH2 (Hsa)
- CG30160 (uncharacterized protein): marker via orthology, IEA based on CD63 (Hsa)
- Akr1B (Aldo-keto reductase 1B): implicated via orthology, IEA based on Akr1b1 (Rno); IEA based on AKR1B1 (Hsa)
- Decay (Death executioner caspase related to Apopain/Yama): marker via orthology, IEA based on Casp3 (Rno)
- Sodh2 (Sorbitol dehydrogenase 2): implicated via orthology, IEA based on Sord (Rno)
- Atg6 (Autophagy-related 6): marker via orthology, IEA based on Becn1 (Rno)
- Tehao (tehao): implicated via orthology, IEA based on Tlr4 (Rno); IEA based on TLR4 (Hsa)
- Tsp42Eb (Tetraspanin 42Eb): marker via orthology, IEA based on CD63 (Hsa)
- vn (vein): marker via orthology, IEA based on Nrg1 (Rno)
- InR (Insulin-like receptor): implicated, CEA (InR<93Dj-4>|InR<E19>) PMID:37259940; CEA (P{TRiP.JF01482}unspecified) PMID:37259940 | implicated via orthology, IEA based on Insr (Rno)
- Tsp29Fa (Tetraspanin 29Fa): marker via orthology, IEA based on CD63 (Hsa)
- Dcp-1 (Death caspase-1): marker via orthology, IEA based on Casp3 (Rno)
- nan (nanchung): marker via orthology, IEA based on Trpv1 (Rno)
- Tsp42Ed (Tetraspanin 42Ed): marker via orthology, IEA based on CD63 (Hsa)
- Tsp39D (Tetraspanin 39D): marker via orthology, IEA based on CD63 (Hsa)
- Tsp42Ee (Tetraspanin 42Ee): marker via orthology, IEA based on CD63 (Hsa)
- CG17636 (uncharacterized protein): marker via orthology, IEA based on GGT1 (Hsa)
- Tsp47F (Tetraspanin 47F): marker via orthology, IEA based on CD63 (Hsa)
- SREBP (Sterol regulatory element binding protein): marker via orthology, IEA based on Srebf1 (Rno)
- p38b (p38b MAP kinase): implicated via orthology, IEA based on Mapk14 (Rno)
- Tl (Toll): implicated via orthology, IEA based on TLR4 (Hsa); IEA based on Tlr4 (Rno)
- Tsp42Ea (Tetraspanin 42Ea): marker via orthology, IEA based on CD63 (Hsa)
- Hsc70-1 (Heat shock protein 70 cognate 1): implicated via orthology, IEA based on HSPA1B (Hsa)
- Octalpha2R (alpha2-adrenergic-like octopamine receptor): implicated via orthology, IEA based on ADRA2B (Hsa)
- sima (similar): marker via orthology, IEA based on HIF1A (Hsa)
- Drice (Death related ICE-like caspase): marker via orthology, IEA based on Casp3 (Rno)
- CG4829 (uncharacterized protein): marker via orthology, IEA based on GGT1 (Hsa)
- p38a (p38a MAP kinase): implicated via orthology, IEA based on Mapk14 (Rno)
- CG1492 (uncharacterized protein): marker via orthology, IEA based on GGT1 (Hsa)

Disease: diabetic neuropathy
Peripheral, autonomic, and cranial nerve disorders that are associated with DIABETES MELLITUS. These conditions usually result from diabetic microvascular injury involving small blood vessels that supply nerves (VASA NERVORUM). Relatively common conditions which may be associated with diabetic neuropathy include third nerve palsy (see OCULOMOTOR NERVE DISEASES); MONONEUROPATHY; mononeuropathy multiplex; diabetic amyotrophy; a painful POLYNEUROPATHY; autonomic neuropathy; and thoracoabdominal neuropathy. (From Adams et al., Principles of Neurology, 6th ed, p1325)
Identifier: DOID:9743
Synonyms: asymmetric diabetic proximal motor neuropathy; diabetic amyotrophies; Diabetic Amyotrophy; diabetic asymmetric polyneuropathies; Diabetic Asymmetric Polyneuropathy; diabetic mononeuropathies
Parent terms: is a peripheral nervous system disease; is a neuropathy; is a Diabetes Complications
